Organism: Homo sapiens
Source: ChEA3 tissue library, fibroblast
Content: genes co-expressed with the factor in samples of this tissue

Co-expressed genes (300):
AKR1B10P1, MED28P2, NCOR1P2, RP11-12A2.1, RP11-455B2.9, FKBP4P7, PLIN4, IRX1P1, RP11-59K5.1, MTCO3P40, MTCO3P1, RP11-831F12.4, RP4-785J1.1, CTB-152G17.4, RP11-320L11.2, MYO5BP3, RP11-175E9.2, ZNF863P, RP11-54O7.10, SNRPGP6, RPL38P4, CTD-2315A10.1, ASPDH, HMGN1P30, GSTA3,
RP11-312B8.2, RP11-459D22.1, RPL23AP11, RP11-45P15.2, HAUS4P1, MTCO3P29, NCAPGP1, RP11-73M18.11, RP11-26J3.4, THAP12P3, LAMTOR3P1, RP11-155G15.3, SUMO2P5, KRT33A, KRTAP1-3, WNT11, HMGB3P14, CICP7, RP11-163O19.1, EIF4A2P2, HMGN1P35, PTH2, ADIPOR1P1, GCSHP2, RP11-50D9.4,
KRT18P40, FNDC11, NT5C1B, RP11-108B14.1, RP1-206D15.5, FBXW10B, CTD-2057J6.2, OVGP1, LSM3P5, MTCO1P47, ACOX2, CDC42P5, SLC8A2, MTHFD2P4, AC009237.2, CELF6, DYNLT3P1, KRT8P20, AC087650.1, RP11-545E8.1, SETP9, XXCOS-LUCA11.5, ZSWIM5P2, HSD17B1P1, RSL24D1P4,
BHLHE22, ALOX15, RP11-267M23.6, CRISPLD1, AC008268.2, RP11-367H5.8, THAP12P7, HMGB1P27, BRD7P4, KB-1562D12.2, NT5C1A, RP11-34P13.16, SV2B, RP11-84O12.3, RPSAP73, RP11-655B23.1, CIMAP2, OXCT2P1, SLC22A3, RP11-162G10.1, NRCAM, GAGE12E, GAPDHP24, IRAK3, FKBP6,
RP11-316J7.4, KRT78, IGHV3-22, RP11-1017G21.3, ZNF256, AKR1B1P6, GS1-259H13.13, SEMA6C, DEFB109D, CHST2, PRIMA1, AC006153.3, MTND4P9, LA16C-360H6.2, RP11-432M8.19, TERF1P1, RP11-444B24.2, PRDX3P2, AC090453.1, CTD-2193P3.1, RPL21P1, RP11-707M1.1, PCBP2P3, RP11-813P10.2, TMEM86A,
KHDRBS3, SMPD2, NPM1P2, SERPINB7, BACE1, ADAMTS9, CCN3, SPAM1, RP11-299J3.6, HOXA10-HOXA9, RP4-560B9.4, RP11-420L9.2, PGAM4P1, CCDC87, HNRNPA1P29, ASXL1, HCG4P7, COX17P1, ZNF343, PIGFP1, ABTB1, DNHD1, AMBRA1, RP11-22C11.1, RP11-33A14.3,
ART5, BCRP8, ZNF709, SPTLC1P5, AC015977.5, RPL37P1, APCDD1, HTRA3, MXRA5Y, TLK2P1, EIF2B5, TLR5, RP11-1378G18.1, VPS9D1, CES1, REXO4, KRT33B, RP11-727A23.1, TSPYL2, CA11, RP11-345E19.2, RP11-63P12.2, CTD-2501B8.5, TRBJ2-2P, TCEAL5,
SYNDIG1, LGMN, PHKA1P1, HLA-DRB5, MAML1, RAD51AP1P1, TNFSF12, MAP4K4, TRAPPC14, RP11-534L6.3, LZTR1, RP11-163E9.2, HIC1, HINT1P1, RPL29P14, RP11-203L2.3, RP11-30P21.2, RPL21P47, PPIAP1, RPL21P41, RP11-184B22.2, UBL4B, CRTC2, LDHC, AC027612.3,
RGL1, MLLT6, RAP1BP3, CILP, RP1-249H1.3, IFNA8, CYP26B1, RPS15AP18, TRMT112P3, AC092013.1, BTBD8, NKX3-2, AP1B1P1, MARF1, MBD1, NAGLU, RING1, CYP4X1, TFAP2B, NAT8B, CTC-563A5.4, CTD-2060C23.1, RP11-27M5.1, RP11-343H5.4, TRBJ2-3,
MRC2, TMEM270, MTCO1P5, ATG2A, ACSM4, SSBP4, DNAJB2, TUB, TMEM259, C2CD5, RP11-109N23.5, PPP1R12B, ODF2, AC011330.5, RHBDD1, DDX10P2, PHC2, MEPCE, ZNF512B, SLC25A22, MORF4L2P1, RP11-91J3.1, RAB11FIP3, STAT5B, RP11-529A4.4,
SPTLC1P2, GGA3, SHOX2, PPP1R9B, RPL7P50, ZSWIM8, AC023271.1, PLEKHM2, FTLP8, AC073900.4, EXOC7, PHF1, AC005682.6, TNFAIP2, RP5-1056L3.3, AC087163.2, RPL7P46, CTC-435M10.3, KRT18P22, NACAP8, CSRNP2, MSL3B, POLR2CP1, CICP14, MAST2,
SCAF1, RARA, HOXC5, PGAP3, TBX15, AC006538.4, FAM86JP, LSMEM1, PTGER3, RPSAP6, RTN4RL2, GMEB2, RP11-274J7.3, RPL15P4, SPATA2P1, KIAA1755, IRX3, P3H3, GPR151, RP11-446E24.4, RP11-458F8.3, MINK1, MBLAC1, USP20, ANAPC2

Transcription factor: TFAP2E (transcription factor AP-2 epsilon)
